Disease: Persistent infection
Species: Homo sapiens
Database: DisGeNET, all sources
UMLS: C1264606
Class: Disease or Syndrome

Score below 0.1, mostly text-mined (13):
- DLD (dihydrolipoamide dehydrogenase)
- ITGB2 (integrin subunit beta 2)
- LAD1 (ladinin 1)
- CSF2 (colony stimulating factor 2)
- IL7 (interleukin 7)
- IL10 (interleukin 10)
- IL13 (interleukin 13)
- IL18 (interleukin 18)
- LAMC2 (laminin subunit gamma 2)
- TGFB1 (transforming growth factor beta 1)
- TNF (tumor necrosis factor)
- TRAF1 (TNF receptor associated factor 1)
- SOCS1 (suppressor of cytokine signaling 1)
